Gene set: NFATC2IP
Species: Homo sapiens
Database: Enrichr library BioPlex 2017
Set type: proteins that physically interact with the named protein or belong to its complex
Resource: http://bioplex.hms.harvard.edu/

Genes (15):
SRCAP, CHD8, P4HA3, ZNHIT1, DMAP1, ELF2, PDLIM5, EIF4G1, PDLIM7, VPS72, SMARCA1, RHEB, EIF4G3, ACTR6, NTAQ1
